# sensory mother cell

Organism: Drosophila melanogaster
Source: Alliance of Genome Resources curated wild-type expression

Precursor cell that can give rise to all the neuronal and support cells that form a peripheral sense organ.

Genes expressed here (29):
- ac (achaete): (third instar larval stage, protein expression) PMID:2044964; (embryonic stage 10, immunohistochemistry) PMID:11149916; 6 more
- Actbeta (Activin-beta): (embryonic stage, RNA in situ) PMID:10446278
- amos (absent MD neurons and olfactory sensilla): (embryonic stage, RNA in situ) PMID:10707972
- AP-2alpha (Adaptor Protein complex 2, alpha subunit): (pupal stage, immunohistochemistry) PMID:12194853
- ase (asense): (third instar larval stage, RNA in situ) PMID:8491195; (third instar larval stage, RNA in situ) PMID:8565817; 3 more
- ato (atonal): (embryonic stage 11, in situ reporter) PMID:9716538; (embryonic stage 11, immunohistochemistry) PMID:9716538
- B4 (B4): (embryonic stage, RNA in situ) PMID:9428413
- cato (cousin of atonal): (embryonic stage 12, RNA in situ) PMID:10772796; (larval stage, RNA in situ) PMID:10772796; 2 more
- CdGAPr (Cd GTPase activating protein-related): (embryonic stage 11, RNA in situ) PMID:10842085; (embryonic stage 10, RNA in situ) PMID:10842085; 1 more
- cpo (couch potato): (embryonic stage 15, immunohistochemistry) PMID:1427076; (embryonic stage 12, immunohistochemistry) PMID:1427076; 8 more
- dpn (deadpan): (embryonic stage 10, RNA in situ) PMID:8582269; (embryonic stage 11, RNA in situ) PMID:8582269; 1 more
- glu (gluon): (late extended germ band stage, RNA in situ) PMID:11102367; (embryonic stage 14, RNA in situ) PMID:11102367; 8 more
- l(2)A1-2-12 (lethal (2) A1-2-12): (embryonic stage 12, in situ reporter)
- mira (miranda): (embryonic stage 12, RNA in situ) PMID:9267025; (embryonic stage 10, RNA in situ) PMID:9267025; 40 more
- mirr (mirror): (third instar larval stage, RNA in situ) PMID:9477320; (third instar larval stage, in situ reporter) PMID:9477320
- msi (musashi): (pupal stage, in situ reporter) PMID:8043282
- neur (neuralized): (wandering third instar larval stage, in situ reporter) PMID:9753676; (third instar larval stage, in situ reporter) PMID:2044964; 11 more
- nrm (neuromusculin): (embryonic stage 9, RNA in situ) PMID:8398154
- numb (numb): (embryonic stage, immunohistochemistry) PMID:8313469
- pon (partner of numb): (embryonic stage, RNA in situ) PMID:9790529; (embryonic stage 13, immunohistochemistry) PMID:9790529; 1 more
- pros (prospero): (embryonic stage 10, RNA in situ) PMID:1720353; (embryonic stage, in situ reporter) PMID:1673362; 1 more
- Rbfox1 (RNA-binding Fox protein 1): (third instar larval stage, immunohistochemistry) PMID:28174239
- sc (scute): (third instar larval stage, in situ reporter) PMID:9753676; (third instar larval stage, in situ reporter) PMID:1900954; 6 more
- sca (scabrous): (embryonic stage 11, RNA in situ) PMID:1505521; (third instar larval stage, in situ reporter) PMID:14665671; 2 more
- scrt (scratch): (embryonic stage 11, RNA in situ) PMID:8582269; (embryonic stage, northern) PMID:7557390
- sens (senseless): (third instar larval stage, immunohistochemistry) PMID:10975525; (embryonic stage 12, immunohistochemistry) PMID:10975525; 9 more
- sktl (skittles): (pupal stage, immunohistochemistry) PMID:18728778
- ss (spineless): (pupal stage, RNA in situ) PMID:9573046
- Su(H) (Suppressor of Hairless): (third instar larval stage, western) PMID:8674407

Further genes annotated to more specific terms (7):
insc, sna, pnt, rho, nerfin-1, dila, salm

Identifier: FBbt:00001137
Synonyms: sensory organ precursor cell; sensory organ progenitor cell; SMC; SOP
Parent terms: is a peripheral sensory precursor cell; part of proneural cluster
Child terms with annotated genes: external sensory organ precursor cell I (3); chordotonal organ sensory mother cell (11)
